Gene list: MP_ABNORMAL_ENDOMETRIAL_GLAND_MORPHOLOGY
Species: Mus musculus
Database: MSigDB 2026.2.Mm, Mammalian Phenotype Ontology
Description: any structural anomaly of the numerous simple or branched tubular glands lined by ciliated columnar epithelium and found in the mucus membrane of the uterus which secrete mucus, lipids, glycogen, and protein; endometrial glands and their secretions (termed histotroph) are critical regulators of peri-implantation embryo survival and implantation as well as establishment of uterine receptivity
Exact source: MP:0009094

Members (20):
- Cdh5 (cadherin 5)
- Cav1 (caveolin 1, caveolae protein)
- Arid5b (AT-rich interaction domain 5B)
- Timp1 (tissue inhibitor of metalloproteinase 1)
- Kpna1 (karyopherin subunit alpha 1)
- Lef1 (lymphoid enhancer binding factor 1)
- Wnt7a (WNT family member 7A)
- Lhcgr (luteinizing hormone/choriogonadotropin receptor)
- Hoxa11 (homeobox A11)
- Fzd1 (frizzled class receptor 1)
- Igf2r (insulin-like growth factor 2 receptor)
- Pgr (progesterone receptor)
- Npc1 (NPC intracellular cholesterol transporter 1)
- Ash1l (ASH1 like histone lysine methyltransferase)
- Cenpb (centromere protein B)
- Esr1 (estrogen receptor 1 (alpha))
- Fancl (Fanconi anemia, complementation group L)
- Fshr (follicle stimulating hormone receptor)
- Cables1 (CDK5 and Abl enzyme substrate 1)
- Bmpr1b (bone morphogenetic protein receptor, type 1B)
